GOMF_MEDIUM_CHAIN_FATTY_ACID_OMEGA_HYDROXYLASE_ACTIVITY
Homo sapiens, MSigDB 2026.2.Hs, GO molecular function

medium-chain fatty acid omega-hydroxylase activity

Exact source: GO:0140981

Members (5):
CYP4A11, CYP4A22, CYP4B1, CYP4F11, CYP4V2
